Relations of Homo sapiens GAP43 in curated interaction databases, through Pathway Commons

GAP43 interacts with ANXA5 (BioGRID) [PMID 31536960]; APP (BIND/IntAct) [PMID 30664241]; ATF2 (BIND) [PMID 15546613]; BIRC2 (IntAct/BioGRID) [PMID 28514442, 33961781]; CALM1 (BIND/DIP/BioGRID/HPRD) [PMID 8872303, 12805215]; CALM2 (BIND/DIP/BioGRID/HPRD) [PMID 8872303, 12805215]; CALM3 (BIND/DIP/BioGRID/HPRD) [PMID 8872303, 12805215]; CCNL2 (IntAct/BioGRID) [PMID 26186194, 28514442, 33961781]; CCR1 (IntAct/BioGRID) [PMID 26186194, 28514442, 33961781]; CEBPA (BIND) [PMID 15588942]; CEBPD (BIND) [PMID 15588942]; CEBPE (BIND) [PMID 15588942]; CENPM (BioGRID) [PMID 33961781]; CERS2 (BioGRID) [PMID 33961781]; CLPP (BioGRID) [PMID 31536960]; CREBBP (BIND) [PMID 15619633]; CSNK2A1 (HPRD) [PMID 1828073]; CUL4B (BioGRID) [PMID 30945288]; CYP2S1 (IntAct/BioGRID) [PMID 28514442, 33961781]; DCUN1D2 (BioGRID) [PMID 33961781]; DHRS3 (BioGRID) [PMID 33961781]; DNMT1 (BIND) [PMID 15688037]; DNMT3A (BIND) [PMID 15688037]; DNMT3B (BIND) [PMID 15688037]; DRD4 (IntAct) [PMID 32814053].
GAP43 interacts with E2F1 (BIND) [PMID 10766737, 11799067]; E2F2 (BIND) [PMID 10766737]; E2F3 (BIND) [PMID 10766737]; E2F4 (BIND) [PMID 10766737, 11799067, 15525513, 15782160]; ELAVL4 (HPRD) [PMID 12034726]; ELP3 (BIND) [PMID 15616580]; FBXO34 (BioGRID) [PMID 33961781]; GDE1 (IntAct/BioGRID) [PMID 28514442]; GJB7 (IntAct/BioGRID) [PMID 28514442, 33961781]; H3-4 (BIND) [PMID 15619633, 16025112]; H4C1 (BIND/BioGRID) [PMID 15688037, 33961781]; H4C11 (BIND/BioGRID) [PMID 15688037, 33961781]; H4C12 (BIND/BioGRID) [PMID 15688037, 33961781]; H4C13 (BIND/BioGRID) [PMID 15688037, 33961781]; H4C14 (BIND/BioGRID) [PMID 15688037, 33961781]; H4C15 (BIND/BioGRID) [PMID 15688037, 33961781]; H4C16 (BIND/BioGRID) [PMID 15688037, 33961781]; H4C2 (BIND/BioGRID) [PMID 15688037, 33961781]; H4C3 (BIND/BioGRID) [PMID 15688037, 33961781]; H4C4 (BIND/BioGRID) [PMID 15688037, 33961781]; H4C5 (BIND/BioGRID) [PMID 15688037, 33961781]; H4C6 (BIND/BioGRID) [PMID 15688037, 33961781]; H4C8 (BIND/BioGRID) [PMID 15688037, 33961781]; H4C9 (BIND/BioGRID) [PMID 15688037, 33961781]; HDAC1 (BIND) [PMID 15619633, 15688037].
GAP43 interacts with HDAC2 (BIND) [PMID 15619633]; HDAC3 (BIND) [PMID 15619633]; HDAC4 (BIND) [PMID 15619633]; HDAC5 (BIND) [PMID 15619633]; HES1 (BIND) [PMID 15546612]; HORMAD2 (BioGRID) [PMID 33961781]; JUN (BIND) [PMID 15546613]; KAT2B (BIND) [PMID 15616580]; KIFAP3 (IntAct/BioGRID) [PMID 28514442, 33961781]; KRT25 (BIND) [PMID 15546612]; LDHB (BioGRID) [PMID 31536960]; MAPT (IntAct) [PMID 26269332, 35063084]; MARVELD2 (IntAct/BioGRID) [PMID 28514442, 33961781]; MECP2 (BIND) [PMID 14633992]; MED21 (IntAct/BioGRID) [PMID 28514442, 33961781]; MYC (BioGRID) [PMID 35013218]; MYH4 (BioGRID) [PMID 33961781]; NCSTN (IntAct) [PMID 25893612]; OAT (BioGRID) [PMID 31536960]; PCDHGC3 (IntAct/BioGRID) [PMID 28514442, 33961781]; PCK2 (IntAct/BioGRID) [PMID 28514442, 33961781]; PIAS2 (BIND) [PMID 15580267]; PLCD1 (BioGRID/HPRD) [PMID 12805215]; POLR2A (BIND) [PMID 15546612]; PRKCB (HPRD) [PMID 8694767].
GAP43 interacts with PRKCD (IntAct/HPRD) [PMID 9139733]; PSEN1 (IntAct) [PMID 25893612]; RABEP1 (BioGRID/HPRD) [PMID 9742146]; RBL2 (BIND) [PMID 15525513]; RBPJ (BIND) [PMID 15546612]; REST (BIND) [PMID 15035981]; S1PR2 (IntAct/BioGRID) [PMID 28514442, 33961781]; SHMT2 (BioGRID) [PMID 31536960]; SLC25A41 (IntAct/BioGRID) [PMID 26186194, 28514442, 33961781]; SMARCA4 (BIND) [PMID 15035981, 15616580]; SMARCA5 (BIND) [PMID 15616580]; SMARCC2 (BIND) [PMID 15035981]; SP1 (BIND) [PMID 15619633]; SP3 (BIND) [PMID 15619633]; SPTAN1 (HPRD) [PMID 10521589]; SUPT16H (BIND) [PMID 15546612]; TAS2R19 (BioGRID) [PMID 33961781]; TIGD5 (IntAct/BioGRID) [PMID 28514442, 33961781]; TMEM185A (IntAct/BioGRID) [PMID 26186194, 28514442, 33961781]; TRIM67 (BioGRID) [PMID 36215168].